GO term: acyltransferase activity, acyl groups converted into alkyl on transfer
Species: Canis lupus familiaris
Database: Gene Ontology annotations
Description: Catalysis of the transfer of an acyl group from one compound (donor) to another (acceptor), with the acyl group being converted into alkyl on transfer.
Identifier: GO:0046912
Synonyms: acyltransferase, acyl groups converted into alkyl on transfer; transferase activity, transferring acyl groups, acyl groups converted into alkyl on transfer
Parent terms: is a acyltransferase activity
Child terms with annotated genes: ATP citrate synthase activity (1); hydroxymethylglutaryl-CoA synthase activity (2); malate synthase activity (1); citrate synthase activity (1)
Aspect: molecular function
Evidence codes: IEA electronic annotation

Genes annotated directly (2):
- ACLY (ATP citrate lyase): enables, IEA
- CS (citrate synthase): enables, IEA

Further genes annotated to more specific terms (3):
- CLYBL (citramalyl-CoA lyase)
- HMGCS1 (3-hydroxy-3-methylglutaryl-CoA synthase 1)
- HMGCS2 (3-hydroxy-3-methylglutaryl-CoA synthase 2)
